# positive regulation of sterol transport

Organism: Homo sapiens
Source: Harmonizome dataset GO Biological Process Annotations 2015
Set type: biological process

Any process that activates or increases the frequency, rate or extent of the directed movement of sterols into, out of or within a cell, or between cells, by means of some agent such as a transporter or pore. (Gene Ontology, GO_0032373)

Genes (16):
- ABCA1 (ATP binding cassette subfamily A member 1)
- ABCA12 (ATP binding cassette subfamily A member 12)
- ABCA7 (ATP binding cassette subfamily A member 7)
- ABCG1 (ATP binding cassette subfamily G member 1)
- ADIPOQ (adiponectin, C1Q and collagen domain containing)
- APOE (apolipoprotein E)
- LIPG (lipase G, endothelial type)
- LRP1 (LDL receptor related protein 1)
- NFKBIA (NFKB inhibitor alpha)
- NR1H2 (nuclear receptor subfamily 1 group H member 2)
- NR1H3 (nuclear receptor subfamily 1 group H member 3)
- PLTP (phospholipid transfer protein)
- PON1 (paraoxonase 1)
- PTCH1 (patched 1)
- SCP2 (sterol carrier protein 2)
- SIRT1 (sirtuin 1)

Link: http://amigo.geneontology.org/amigo/term/GO:0032373
